tRNA methylthiolation
Arabidopsis thaliana, Gene Ontology annotations

The addition of a methylthioether group (-SCH3) to a nucleotide in a tRNA molecule.

Identifier: GO:0035600
Parent terms: is a tRNA modification
Aspect: biological process
Evidence codes: IEA electronic annotation

Genes annotated directly (2):
- AT1G72090 (Methylthiotransferase): involved in, IEA
- AT4G36390 (Methylthiotransferase): involved in, IEA
